Organism: Homo sapiens
Source: Probes & Drugs

Targets (4):
- FFP: biochemical pActivity 4.35
- GALK1 (galactokinase 1): biochemical pActivity 4.38
- RAD52 (RAD52 DNA repair protein): biochemical pActivity 4.87
- RORC (RAR related orphan receptor C): biochemical pActivity 4.75

Compound: PD225989
